# congenital or early infantile CACH syndrome

Organism: Homo sapiens
Source: GenCC gene-disease validity submissions

Genes (5):
- EIF2B2 (eukaryotic translation initiation factor 2B subunit beta): supportive (autosomal recessive, Orphanet) PMID:20301435
- EIF2B5 (eukaryotic translation initiation factor 2B subunit epsilon): supportive (autosomal recessive, Orphanet) PMID:20301435
- EIF2B4 (eukaryotic translation initiation factor 2B subunit delta): supportive (autosomal recessive, Orphanet) PMID:20301435
- EIF2B1 (eukaryotic translation initiation factor 2B subunit alpha): supportive (autosomal recessive, Orphanet) PMID:20301435
- EIF2B3 (eukaryotic translation initiation factor 2B subunit gamma): supportive (autosomal recessive, Orphanet) PMID:20301435

Identifier: MONDO:0015519
